Disease: mosaic variegated aneuploidy syndrome 3
Species: Danio rerio
Database: Alliance of Genome Resources disease annotations
Description: A mosaic variegated aneuploidy syndrome that has material basis in homozygous mutation in the TRIP13 gene on chromosome 5p15 that results in no detectable TRIP13 protein.
Identifier: DOID:0080689
Synonyms: MVA3
Parent terms: is a autosomal recessive disease; is a mosaic variegated aneuploidy syndrome
Evidence codes: IEA electronic annotation

Associated genes (1):
- trip13 (thyroid hormone receptor interactor 13): implicated via orthology, IEA based on TRIP13 (Hsa)
